Organism: Homo sapiens
Source: GenCC gene-disease validity submissions

Genes (1):
- MED13L (mediator complex subunit 13L): definitive (autosomal dominant, Illumina) PMID:24550107 PMID:25137640; strong (autosomal dominant, Labcorp Genetics (formerly Invitae)) PMID:14638541 PMID:23403903; supportive (autosomal dominant, Orphanet) PMID:23403903 PMID:25712080; strong (autosomal dominant, G2P) PMID:23403903 PMID:24781760; 1 more

Disease: cardiac anomalies - developmental delay - facial dysmorphism syndrome
Identifier: MONDO:0014773
